Organism: Danio rerio
Source: ZFIN single-gene phenotypes, by affected structure or process
Aspect: biological process

Genes whose perturbation gives this phenotype (1):
- prkaa1 (protein kinase, AMP-activated, alpha 1 catalytic subunit): (disrupted) WT + MO2-prkaa1 ZDB-PUB-170214-146

Phenotype: obsolete negative regulation of hh target transcription factor activity
OBSOLETE. Any process that decreases the activity of a transcription factor that activates transcription of Hedgehog-target genes in response to Smoothened signaling. In Drosophila, Cubitus interruptus (Ci) is the only identified transcription factor so far in the Hedgehog signaling pathway. In vertebrates members of the Gli protein family are activated by Hedgehog signaling.
Identifier: GO:1990787
Synonyms: negative regulation of hedgehog target transcription factor
